# HID1-AS1

Organism: Homo sapiens
Source: Enrichr library lncHUB lncRNA Co-Expression
Set type: genes whose expression correlates most with the named gene across public RNA-seq samples
Resource: https://amp.pharm.mssm.edu/lnchub/

Genes (100):
ACVRL1, ADCY4, ADGRL4, AFAP1L1, AOC3, APOLD1, ARHGAP31, ARHGEF15, BCL6B, BTNL9, CALCRL, CAVIN2, CCL14, CCL15-CCL14, CCM2L, CD300LG, CD34, CD93, CDH5, CLDN5, CLEC14A, CYYR1, DIPK2B, DLC1, DLL4,
DYSF, EBF1, ECSCR, EMCN, ENG, EPAS1, ESAM, EXOC3L1, EXOC3L2, FAM110D, FGD5, FHL5, FLT1, FLT4, FZD4, GIMAP1, GIMAP1-GIMAP5, GIMAP4, GIMAP5, GIMAP6, GIMAP7, GIMAP8, GJA4, GNG11, GPIHBP1,
GPR146, GPR4, GRK5, HECW2, HIGD1B, HSPA12B, INSR, ITGA1, JCAD, KANK3, KDR, KLF9, LDB2, LHFPL6, LRRC32, LRRC70, MMRN2, MYCT1, NOTCH4, NRP1, PALM2AKAP2, PCDH12, PDGFB, PDGFD, PEAR1,
PECAM1, PLSCR4, PLVAP, RAMP2, RGCC, ROBO4, S1PR1, SCARF1, SEC14L1, SEMA3G, SH2D3C, SLCO2A1, SNRK, SPRY1, STARD8, TEK, TGFBR2, TIE1, TMEM204, TMEM88, TNS1, TNS2, USHBP1, VWF, ZNF366
